Disease: Senior-Boichis syndrome
Species: Homo sapiens
Database: Orphanet rare diseases and associated genes
Description: A rare ciliopathy characterized by the association of nephronophthisis and liver fibrosis. Renal manifestations include chronic renal failure, polyuria, polydipsia, anemia, as well as increased echogenicity on renal ultrasound and interstitial fibrosis and tubular dilation on biopsy. Hepatic involvement manifests as hepatosplenomegaly with extensive fibrosis, destruction of the bile ducts, and cholestasis. Mild psychomotor retardation and ocular symptoms, such as strabismus, nystagmus, retinal degeneration, and anisocoria, have been reported in some patients.
Identifier: ORPHA:84081
Parent terms: is a Genetic cystic renal disease; is a Renal ciliopathy; is a Rare disorder potentially indicated for kidney transplant

Associated genes (2):
- DCDC2 (doublecortin domain containing 2): disease-causing germline mutation(s), PMID:25557784
- TMEM67 (transmembrane protein 67): disease-causing germline mutation(s), PMID:19508969
